Gene list: chemokine binding
Species: Homo sapiens
Database: Harmonizome dataset GO Molecular Function Annotations 2025
Description: Interacting selectively and non-covalently with a chemokine. Chemokines are a family of small chemotactic cytokines; their name is derived from their ability to induce directed chemotaxis in nearby responsive cells. All chemokines possess a number of conserved cysteine residues involved in intramolecular disulfide bond formation. Some chemokines are considered pro-inflammatory and can be induced during an immune response to recruit cells of the immune system to a site of infection, while others are considered homeostatic and are involved in controlling the migration of cells during normal processes of tissue maintenance or development. Chemokines are found in all vertebrates, some viruses and some bacteria. (Gene Ontology, GO_0019956)
Link: http://amigo.geneontology.org/amigo/term/GO:0019956
Set type: molecular function
Association: gene-molecular function associations from curated gene annotations
Measurement: association by literature curation

Genes (30):
- CXCR5 (C-X-C motif chemokine receptor 5)
- ACKR4 (atypical chemokine receptor 4)
- CNOT6 (CCR4-NOT transcription complex subunit 6)
- CCRL2 (C-C motif chemokine receptor like 2)
- CCR9 (C-C motif chemokine receptor 9)
- ITGAV (integrin subunit alpha V)
- PDPN (podoplanin)
- CCR2 (C-C motif chemokine receptor 2)
- ZFP36 (ZFP36 zinc finger CCCH-type)
- HMGB1 (high mobility group box 1)
- CCR8 (C-C motif chemokine receptor 8)
- ITGA4 (integrin subunit alpha 4)
- CCR1 (C-C motif chemokine receptor 1)
- CCR3 (C-C motif chemokine receptor 3)
- ITGB3 (integrin subunit beta 3)
- CXCR3 (C-X-C motif chemokine receptor 3)
- CCR6 (C-C motif chemokine receptor 6)
- PLP2 (proteolipid protein 2)
- XCR1 (X-C motif chemokine receptor 1)
- CCR5 (C-C motif chemokine receptor 5)
- CXCR6 (C-X-C motif chemokine receptor 6)
- FGF13 (fibroblast growth factor 13)
- ACKR2 (atypical chemokine receptor 2)
- CX3CR1 (C-X3-C motif chemokine receptor 1)
- ACKR1 (atypical chemokine receptor 1 (Duffy blood group))
- CXCR4 (C-X-C motif chemokine receptor 4)
- ACKR3 (atypical chemokine receptor 3)
- ITGB1 (integrin subunit beta 1)
- CXCR1 (C-X-C motif chemokine receptor 1)
- CXCR2 (C-X-C motif chemokine receptor 2)
